Organism: Rattus norvegicus
Source: singleCellBase
Tissue: Lung

Markers, PMID 31840053 (1):
- Sox9 (SRY-box transcription factor 9)

Cell type: Basal cells, Lung
Papers: Single-cell connectomic analysis of adult mammalian lungs
